# daf-16 (Forkhead box protein O) (part 4 of 6)

Organism: Caenorhabditis elegans
Source: TF2DNA, genes with a predicted binding site upstream

Predicted targets, continued:
C33G8.2, unc-14, tbb-1, F11E6.11, vha-7, cdk-12, epic-1, cpn-2, C36B1.11, srab-23, Y44A6B.3, sri-1, nssp-68, snf-6, C10A4.2, K04H8.3, hcp-2, lact-1, R11H6.2, lgc-37, gip-2, F49D11.10, tbx-42, oma-2, epc-1,
F22D3.5, C10B5.1, T10B11.6, tufm-2, Y47H10A.2, clec-199, pugs-5, Y45F10C.4, K09H9.9, srh-246, jmjd-5, T20F5.8, W04A4.6, C46A5.6, gst-12, K10F12.6, str-253, F47D12.3, C39B5.2, C08G9.2, glb-15, cnc-9, srt-74, Y53G8AR.6, nssp-52,
T02G6.4, phf-5, C55A1.4, R193.2, clec-226, srh-95, D2062.5, ssp-31, nhr-181, znf-474, Y4C6B.1, F40G12.9, gldi-8, C27F2.6, igcm-1, C08H9.15, F29D10.3, fbxa-81, C18G1.9, dot-1.4, dpf-3, C50F7.3, grd-1, Y39A3A.2, C05C12.6,
M04D8.5, btbd-10, srz-32, zhit-2, nhr-126, egl-23, Y19D10B.4, clec-10, srd-67, acs-22, tep-1, cyn-7, col-60, vha-1, abts-3, F23B2.7, tsp-1, mif-3, ndub-5, C07A9.9, glb-12, prx-13, wrt-10, T07F8.1, F59B10.2,
gras-1, dpy-19, F48A9.2, dpy-20, F25H8.2, mage-1, asm-3, T19B10.12, R05G6.11, F48C1.3, cst-1, lips-13, srh-62, W04A8.4, srh-127, pro-1, M60.6, spe-38, F27B3.7, nlp-29, Y39H10B.2, inx-22, aaim-1, F23H11.5, srd-47,
C15B12.9, srv-15, C18E9.7, E02C12.6, T11F8.4, ztf-17, Y39H10B.3, srt-45, spe-19, dcar-1, gtap-2, skr-3, cdc-73, F54D5.7, wdr-37, F52E10.4, daf-41, srd-23, T25G12.1, C46H3.1, col-33, Y22D7AL.15, B0034.4, M163.9, Y42H9AR.1,
lin-23, rnf-1, ssq-3, flp-23, C16D6.1, ZK287.1, nas-27, gpdh-3, ZK430.5, ZK218.1, Y26E6A.3, C07A9.10, pod-2, F26D10.13, hex-3, his-47, F20G2.1, sdz-15, C05G5.3, F21D5.3, F34D10.3, srw-19, hmt-1, cutl-2, hum-2,
D2096.7, mtrf-1L, ins-38, Y71H2AM.3, str-229, ZK354.7, clec-130, T14B1.1, T12D8.10, F10G2.2, twk-30, pcm-1, lact-3, act-4, fut-8, F49C5.10, deg-1, lgc-11, hecd-1, F58F12.1, swt-4, C24H12.11, syx-2, chil-3, dhs-26,
B0563.10, fipr-16, M6.4, oig-8, puf-9, F55G7.5, rpn-10, nssp-36, F58A4.2, C11D2.4, subs-4, aagr-3, pals-29, T28F3.5, nhr-48, acbp-5, ark-1, Y116A8C.24, tni-3, Y119C1B.3, F58F9.9, mlcd-1, C18A11.3, F10D7.5, R10E8.2,
str-164, F52D1.2, fbxa-18, W04D2.4, dnj-28, nape-2, hda-10, F42F12.11, 21ur-10109, ZK593.3, ZK380.4, W02B12.1, col-37, F56H6.9, Y44F5A.1, lurp-4, T12A2.5, C16C8.9, fbxb-86, cest-35.1, pdtf-1, srz-95, Y48A6B.8, W05B10.4, ZK1290.15,
E02C12.10, arch-1, W06G6.17, emc-2, glh-3, T05A12.3, nas-9, manf-1, F53C3.3, ets-7, srbc-7, nhr-71, clec-86, ebp-1, enol-1, tsp-5, F59A3.12, sri-45, B0395.3, str-255, C43E11.5, spt-4, F47B7.3, Y9C2UA.2, cysl-1,
Y43F8B.1, lec-3, sec-23, syx-16, fbxc-29, gst-34, ptc-2, C14B4.2, dop-1, ZK1010.8, W05B2.2, nft-1, F52B10.3, F48C1.6, nssp-76, F38C2.1, ZK1307.1, T20D4.8, timm-23, dbd-13, srh-209, fbxb-14, H28G03.2, E01G6.1, nhr-87,
srh-41, tut-2, sri-17, C30H6.5, C25A11.2, K02D10.8, C25A11.10, nhr-158, gtnt-8, nhr-213, lrp-2, tbh-1, W04C9.2, ZC250.5, ugt-62, spe-9, F47B10.3, srb-19, arrd-8, mlt-10, ncs-1, C18H7.13, Y17G9B.5, gck-2, F42A9.8,
clec-135, cul-5, 21ur-12337, attf-4, C15F1.5, Y55F3AM.5, str-144, cyb-1, attf-3, npp-24, F36D4.4, F16B4.4, F32D1.11, B0302.5, bah-2, W05G11.2, C06B8.2, sra-6, clec-21, T18D3.6, pept-2, C46A5.1, F21D9.11, gly-19, znf-706,
che-7, F32G8.3, eak-7, T10F2.5, srh-76, Y48G1BM.6, grl-8, C28A5.6, C16D9.9, ensh-1, F59A3.10, srh-82, C12D8.13, srh-102, pab-1, T27E4.7, tofu-7, nlp-46, F56D6.9, C30H6.8, nhx-4, C33G3.4, W02F12.8, F25H5.7, unc-130,
nssp-85, K05G3.2, rac-2, F14H12.8, clec-136, scpl-4, eat-5, let-355, F59E11.2, clc-25, npp-25, aat-4, F52C9.5, F09A5.3, C47G2.8, C23H4.8, Y57G7A.8, H12D21.3, wdr-12, C27F2.4, uev-2, cest-1.1, T28A11.17, nhr-60, F36H5.12,
Y39B6A.13, str-205, natb-1, smvt-1, cit-1.2, Y51A2A.12, C01B10.3, srh-245, ZC317.7, twk-7, vps-2, siah-1, grh-1, F45D3.2, hum-1, chil-9, fis-2, mltn-11, VY10G11R.1, drh-1, M28.8, sre-12, dsl-7, sut-2, gpa-8,
dhs-19, srh-286, eif-3.D, Y19D10B.6, mdt-20, B0041.5, T08B1.1, Y54E10A.17, lgl-1, lin-41, C24D10.5, sri-20, Y105C5B.17, spe-44, abce-1, slc-25A10, F58E6.4, F39H2.3, aip-1, Y18D10A.11, aap-1, sri-71, enri-2, W03G9.5, srbc-82,
C09G5.7, hbl-1, srh-300, Y45F10B.3, soap-1, T10B5.4, F28F9.3, C15C6.3, sumv-1, vkmt-1, plep-1, F49E2.2, Y48G1BL.6, clec-252, clec-72, ucr-2.2, tbc-14, M04D5.4, F57E7.4, F48C1.9, F54D11.3, mlc-6, F33G12.6, acr-7, K05F1.8,
nlp-32, srx-76, scl-1, F40G9.15, Y105C5A.26, gst-22, par-5, F49E12.12, K02D10.3, C48E7.7, pitr-2, T02C1.1, jmjd-4, cutl-3, T22B3.3, C06C6.1, K02B12.2, F20D1.3, gfm-1, W01H2.2, zfp-1, D2023.3, C46H11.1, F59E11.7, lfi-1,
F18A11.3, T27A8.5, osm-12, F56C3.9, clh-5, F53C11.4, ZC262.5, F44E5.2, nlp-9, cap-1, T19H5.7, glo-2, T10D4.1, nhr-268, sri-67, Y26D4A.21, ced-3, mtm-10, Y45G12C.10, blos-9, C41A3.2, vps-37, C50D2.10, pabp-2, T11G6.4,
gcy-21, T07D3.2, ttx-3, fbxb-96, srbc-45, flp-12, cua-1, K04G7.1, clec-230, bgnt-1.3, ttbk-7, str-60, R160.4, gop-1, shc-1, clp-9, str-162, Y46H3D.1, pole-1, picc-1, W04G3.10, ifd-1, Y47D9A.1, tmie-1, M151.7,
pdfr-1, M04C9.1, ZK666.8, snb-1, C06B3.7, nhr-155, ssp-37, C44H9.5, F47B8.5, dhhc-2, nhr-210, scl-11, Y75B8A.23, srw-102, srd-40, srx-58, cest-9.2, C05B5.4, C56C10.9, adt-2, frm-8, C05D11.5, K10G4.3, srx-3, suds-3,
copg-1, C06A6.4, dom-3, clec-142, Y41D4A.6, prpf-4, Y47H9B.2, srz-100, srh-56, ugt-15, F37C4.5, F41D9.2, srh-51, otpl-8, erfa-1, Y37H2C.1, mys-1, fip-3, K02B12.6, Y47G6A.26, mpz-1, F09F9.5, Y48G10A.6, mrpl-24, let-754,
Y62H9A.12, col-131, swt-7, aakg-5, F41D3.6, aagr-2, nkcc-1, nstp-5, ZK262.4, Y6G8.6, K09A9.6, F21H12.2, T05A7.1, ugt-44, rpl-11.1, pad-2, R144.10, srj-8, str-178, clec-224, C36C5.12, srd-43, F13B12.2, daf-11, gob-1,
abu-15, srw-29, npa-1, vrk-1, fnip-2, fib-1, clec-153, F43G6.8, gfl-1, Y39G10AR.9, C18H7.5, K09E9.3, W07G1.1, wht-6, mul-1, F59F5.4, F52D10.6, sgt-1, F35B3.1, bath-19, unc-22, mrpl-2, C53B7.6, nex-2, ubc-22,
clik-3, idpp-15, abts-4, ZC21.9, srj-32, msd-1, msp-64, fbxb-56, C17C3.11, ttr-35, T23H2.3, C02B8.6, Y69A2AR.27, str-18, dhs-7, znf-236, C09E7.6, srz-20, actl-1, R13D11.3, Y76B12C.3, Y105E8A.24, F53F4.4, EEED8.14, Y73F8A.33,
gly-18, Y69A2AR.18, srw-56, srx-102, C15H7.3, ZC395.11, npr-22, msp-3, aman-2, sra-17, cpna-4, dap-3, F52H2.1, C54H2.4, rbm-28, F21C10.6, K02E11.3, C31C9.6, srxa-8, srd-44, K09E3.4, ZK6.8, K09H11.15, T20H12.1, T06F4.1,
pyr-1, R04B5.6, T20H9.6, fnci-1, ZK829.7, tat-6, Y51H4A.22, smg-4, snx-14, pot-3, hat-1, sqv-8, lgc-29, F21A3.2, nhr-168, F44D12.8, C07E3.4, clec-223, atz-1, ZK616.1, syf-3, T06E6.15, K04F1.8, F47C12.12, E03G2.1,
math-42, col-135, Y79H2A.4, sru-9, F18G5.5, lgc-47, F40G9.14, ceh-92, Y116A8C.33, F46F11.11, str-1, str-256, wago-4, srh-167, C31E10.6, C34E10.10, Y54F10BM.20, Y46G5A.20, plrg-1, clc-18, srw-108, algn-10, H20J04.7, srt-35, spin-4,
C06E2.2, emb-5, cri-3, W05F2.3, F37A4.6, F10G2.7, C25H3.15, str-10, yif-1, F49C12.12, fbxb-15, C02B8.1, F32D8.5, C52B11.5, bmy-1, Y77E11A.8, col-120, F02H6.4, Y4C6B.2, C35D10.12, E03H4.2, oac-29, pstk-1, znf-598, thn-5,
C25H3.8, Y57E12AL.2, alh-9, ceh-81, sfa-1, W09G3.8, ptp-3, Y41D4A.4, klp-10, atat-2, T25D1.2, psf-3, F31D4.2, tth-1, W07A12.8, srb-11, fli-1, M176.11, cyp-14A2, D1086.8, C33F10.1, acl-4, ser-2, twnk-1, gtf-2H5,
gsnl-1, sdhb-1, nubp-1, sdz-38, Y51H4A.23, C06C6.9, ndua-8, Y92H12BR.4, mua-3, mog-5, tbc-12, F41G3.3, nlp-43, nta-1, F38A6.5, F47G3.1, bcas-2, C11H1.7, gpch-1, F53H8.3, srg-22, spp-5, C05D12.4, ndub-11, hil-5,
Y7A5A.1, K07F5.12, chca-1, AH10.3, F08C6.5, C30H6.12, clec-13, bcc-1, col-61, ketn-1, egc-2, scl-6, elo-3, mig-32, dhhc-13, wrt-1, toh-1, T23F4.2, col-103, nssp-59, jmjc-1, T07D3.9, M01A12.4, sto-3, dmsr-8,
Y39B6A.7, sri-4, lsm-1, T01G6.1, hsp-12.3, F47E1.17, F55A12.2, W08F4.1, dve-1, cyp-33C4, D2030.12, phf-32, C50F4.16, nspd-5, lys-2, ppk-3, ima-2, ham-3, slcr-46.2, D1086.2, C10C6.13, F56F11.4, rsr-2, irld-46, F46A8.5,
dnj-14, pas-6, F49F1.5, srt-67, rpl-42, C05E11.6, scl-26, basl-1, nhr-217, idpc-2, grl-17, fbxc-28, kmo-2, math-13, F55C9.11, Y23H5B.7, Y40B10A.9, prp-38, calu-1, R09D1.13, ugt-56, fbxb-5, C15C6.2, R12E2.8, tag-275,
clec-31, bca-2, F08A8.5, C18F10.2, T25E12.14, C27F2.7, row-1, neto-1, allo-1, pals-3, AC3.12, K07C5.13, F58B4.7, W04H10.1, mina-1, set-8, ZC404.16, F26D2.10, hxk-3, C30G12.4, sodh-2, C04G6.2, osm-3, F28H6.6, K08C9.7,
C50F2.4, W02G9.4, ZK652.8, pitr-4, R10E4.7, Y17G9B.2, usp-39, idpp-13, srg-38, Y64G10A.7, F23D12.2, aass-1, npp-15, srh-199, spds-1, wdfy-2, B0035.15, C47A4.3, glam-3, nmat-2, Y73B6BL.12, srg-60, col-187, Y17G7B.12, mrpl-45,
gly-2, snpc-3.1, usp28, mfsd-11, phaf-1, tsp-4, ubh-1, C17B7.14, T16G12.9, F10E9.5, sul-1, W05H12.1, nkb-2, spp-16, eakr-2, ZK550.6, div-1, Y73B6BL.22, gpa-18, F26F12.2, C06B8.11, nhr-15, msp-65, srh-174, gvd-1,
ced-12, mltn-9, C01A2.1, inx-18, alh-13, sma-1, metl-5, lgc-21, cpna-5, F35H10.10, chk-1, wdr-20, T08B2.11, suex-1, ZC15.5, ttb-1, mec-3, gpa-7, K06H7.8, Y52E8A.6, poml-1, srw-89, F15G9.2, ppfr-1, T27E4.5,
F45G2.8, Y105E8A.13, col-97, dhs-5, T19B10.5, Y60A3A.16, frpr-7, srab-10, clec-126, clec-19, ZK970.8, cope-1, fasn-1, F02E9.10, C16C2.4, C29F4.3, D1086.10, C47F8.7, F55H2.8, jmjd-1.2, F17H10.4, C50F4.10, rft-2, Y73C8B.1, cdc-37,
ssp-10, C11H1.8, F53C3.5, C09D4.4, F21F12.1, his-74, dmd-9, pie-1, srh-147, W07G4.5, Y69E1A.4, W07G4.8, W07G4.1, F10D11.3, nhr-183, C33C12.1, fil-1, F46C3.6, math-16, ZK287.7, B0507.15, T19C4.5, AC8.3, T05B11.7, tag-273,
T13G4.4, F32H5.1, rom-5, Y46H3D.8, C31B8.16, sut-6, anoh-2, rig-1, srh-216, sra-34, cerk-1, C38D9.13, dhcr-24, grl-11, dhcr-7, F56B3.9, R03H10.7, gst-21, W02B3.7, fbxa-26, srh-266, cox-18, aqp-5, ubc-25, scav-5,
xpo-7, scl-5, F49C5.9, C07B5.8, F46C3.7, zip-12, sru-26, hlh-31, sth-1, srx-77, che-10, cdh-9, M199.134, srh-140, eral-1, clec-250, spn-4, nol-58, bir-1, zip-10, Y55F3BR.11, ztf-13, W02D7.11, Y38H6C.24, glb-5,
nlp-47, unc-94, F38B2.6, T24D5.1, str-185, W07A12.4, pqn-18, pitr-5, dhc-1, Y40A1A.1, lin-25, F44B9.2, R05D3.9, npr-29, cpr-3, mec-7, sike-1, T21B10.4, F10D7.3, ugt-67, R107.9, C06G4.6, F59C6.12, golg-4, ZK994.6,
srab-18, vang-1, srdh-1, rgs-3, Y54E2A.4, mttu-1, T16A9.3, ugt-65, mrps-33, zmp-4, C50F2.5, syd-1, swp-1, snu-66, D1037.1, T26A8.3, str-64, K02E11.9, W09G12.7, F19B10.11, nhr-140, W01B11.1, cest-13, Y54E5A.5, scrm-5,
srw-76, pigm-1, mrpl-49, ZK622.1, nspa-10, nas-31, ZK1127.6, fipr-3, sru-30, col-14, twk-31, F19B2.7, C04E6.8, F41B4.3, F33D4.6, gld-1, srxa-13, ntp-1, T22C8.1, ZC262.4, ZK1240.8, T05H4.4, zig-5, cyp-33C9, suco-1,
fbxa-142, hpo-26, lid-1, rps-14, T27F6.10, C18H2.5, spe-57, srx-34, F26A3.7, nxf-2, C27A2.8, K10D11.4, F52C6.3, BE10.3, sas-1, ZK112.5, emb-4, EGAP9.4, btb-17, miro-2, math-50, nlg-1, C24B9.3, B0334.10, cubn-1,
C47B2.2, arp-11, C33E10.5, gar-1, eif-2Bepsilon, T28A8.4, tin-13, mam-2, eef-1A.2, unc-49, clec-163, zig-4, exp-2, trpp-5, H10E21.4, glna-3, B0035.18, Y11D7A.19, D1022.2, F26F2.13, fipr-15, oac-52, nhr-167, Y46G5A.8, ttr-29,
gstk-1, Y75B7B.1, Y5H2B.3, Y82E9BL.2, try-3, frpr-3, zak-1, Y57G11A.5, msp-76, nmgp-1, fbxa-103, Y38E10A.22, str-41, T12A7.10, F13E6.2, F49C5.5, ZK662.5, M110.10, ent-6, F43E2.11, srx-5, syp-3, snrp-3, syx-7, fkb-4,
F54D11.4, VB0393L.2, T25B2.1, ccz-1, fbxa-150, Y59E9AR.8, F44B9.8, B0303.4, M116.5, M117.3, F52B11.2, ubr-4, fzy-1, D2023.6, T25G12.3, T07E3.2, F14H3.5, ipla-4, lbp-6, ZK512.7, mbf-1, djr-1.1, egl-44, K10B4.3, ego-2,
srbc-6, ile-1, mct-5, fbxb-71, col-77, F36H12.16, F21G4.5, hmg-1.2, clec-169, bli-6, pacs-1, pph-4.2, str-161, ZK1290.1, unc-18, btb-16, nhr-229, W04A8.5, ZK1320.2, F17E5.2, pelo-1, cest-5.1, C08F11.10, usp-3, droe-8,
col-54, bre-2, clec-39, M03E7.1, cbpl-1, tra-4, C29F3.3, F53F4.11, fbxa-102, R102.10, C39E6.2, ins-23, sre-4, F54D1.1, sra-7, fbxc-24, M03F4.6, idpp-3, M01B12.4, srbc-75, ecps-1, F32H5.3, apc-10, cps-6, gpa-1,
arx-5, Y48A6B.10, clec-234, dhs-31, fbxb-98, fbxc-33, lipl-4, R01E6.2, lin-66, srz-78, C04G6.13, air-2, exp-1, aat-9, ZK353.10, fbxc-18, mrps-35, E01G4.6, rpl-35A, pxl-1, clec-180, T26H5.9, sru-2, F47E1.5, sms-5,
F07C6.3, gck-1, tcl-2, ckb-4, srh-296, pgap-1, C50F4.9, ugt-27, odr-4, K12H6.2, wrt-9, B0034.1, ugt-36, dlc-3, memb-1, mrpl-16, del-8, math-49, F49H6.15, ssp-9, aars-2, K08F4.12, F11D5.7, C25E10.11, brd-1,
del-4, zfp-2, srw-94, grl-28, glrx-22, K07E3.2, T27A8.7, pqbp-1.1, ZK930.2, F01G10.9, bath-26, clec-18, F36H5.4, icln-1, phy-3, T26C5.3, C24A11.1, srx-38, K02F6.8, nep-5, selt-1.1, hrg-3, chw-1, osm-10, algn-8,
C35D10.1, B0273.1, pfd-2, C15A11.7, C36F7.5, C10H11.7, mut-7, F49C12.15, wdr-5.1, Y57G11B.3, Y54E10BL.3, C39B10.7, rpb-9, aat-6, T23E7.6, srh-61, cyp-13B1, M18.3, F49H6.5, F41H10.3, irld-31, F17A2.13, B0496.1, F58D5.8, sphk-1,
rde-12, slc-36.2, sdz-23, ZK678.3, fbxa-64, T08B1.4, Y39G8B.7, ras-1, mfsd-13.2, srh-48, F02D8.9, K05C4.8, srg-25, C08G5.3, C29F3.7, T28A11.3, gnrr-5, Y45G12C.6, gpr-2, C08E8.9, C03A3.2, T02H6.11, srg-9, drd-10, srz-91,
T19D12.9, srh-235, ZC434.8, F36H5.13, uso-1, Y102A11A.5, Y43F4B.10, ivd-1, F36H2.6, rom-1, F38H4.4, Y73C8B.2, ifg-1, dlc-4, Y73E7A.6, cho-1, C54C6.4, srz-56, pcp-1, B0507.5, glr-1, hmr-1, str-225, pigc-1, K07F5.14,
F08G2.7, srw-6, clec-189, C46E10.8, agt-2, fbxb-31, F13A2.2, fbxb-59, T08B2.3, C01B7.5, Y37H2A.7, prx-19, epg-3, timp-1, atp-4, B0222.10, F28B4.1, nssp-1, C33A12.4, F28B3.10, phy-2, str-264, srh-22, fbxa-11, nos-3,
K04C2.8, H40L08.2, C47E12.2, mrrf-1, Y62E10A.19, Y39A1A.27, W08G11.3, F57C12.6, Y102A11A.3, C34D4.10, srh-248, str-85, F32B4.2, ZK154.6, F22H10.5, F29B9.12, oac-10, dpsm-1, srw-68, nhr-171, F48E8.3, skr-12, F35C11.6, twk-33, F56D2.8,
set-32, F48G7.5, set-3, met-2, T19D12.6, T26A5.6, mce-1, nhr-260, gtf-2H2C, Y47H10A.3, Y108F1.5, Y32B12B.1, F59A7.5, cyp-35A4, F55A4.3, rfc-2, T27F7.12, uroc-1, wdr-54, F59F5.7, ace-1, Y60A3A.25, pgp-2, F35E8.1, msp-78,
C30H6.9, R08E3.3, E04F6.4, fut-5, K08H2.2, cyn-6, gtr-1, D2030.8, ZC317.6, K01D12.9, B0546.5, tmed-12, nspg-5, ears-1, spi-4, nkat-1, ppm-1.D, D2096.11, C15H7.4, obr-3, ceh-39, F54F12.1, F49F1.11, aex-1, fbxa-108,
R04F11.3, ZK470.14, C43D7.7, nhr-235, F21D5.9, K09A9.8, Y55D5A.4, H25K10.2, nlp-36, srab-11, CD4.1, dcp-66, hsp-16.48, srlf-27, acox-1.3, mtcu-2, B0024.4, F48A11.4, lir-2, srt-63, dph-3, H31B20.1, leo-1, srdf-2.1, epg-6,
gst-9, prdh-1, srt-24, sup-9, trak-1, rml-3, aars-1, mrpl-34, sec-31, C15C8.4, R05G6.5, bus-28, srxa-1, B0545.4, phf-33, txt-4, F22B5.6, clip-1, utp-14, clec-260, R05G9.3, npr-42, Y57A10A.29, bath-42, F55D10.4,
daf-42, nol-14, scl-10, F42H10.2, H43I07.1, T23B3.6, ZK945.8, T04D1.2, F52G3.4, K01H12.4, 21ur-13395, acr-6, seld-1, F56A8.9, C18D4.3, R12H7.4, unc-95, C03H5.7, mif-4, C27D8.4, nhr-283, dbd-9, frm-2, srxa-7, bath-33,
inx-2, eea-1, lgc-51, tmem-17, C10A4.10, exc-13, zmp-2, bcf-1, Y61A9LA.3, F11E6.8, egl-8, F13G3.6, cyp-14A5, C37A5.7, sqv-2, F14F9.6, vglu-3, H34I24.1, srw-123, F35F10.6, Y106G6G.6, srz-53, C14A11.9, D1053.4, C54F6.18,
C56E6.9, hrg-6, T14E8.2, rap-1, dgn-1, gtnt-37, ZC190.10, ife-4, F41C3.11, Y53G8AM.8, thoc-1, B0218.5, slc-17.5, idpa-2, W03C9.1, W04A8.2, ril-1, T02E1.7, ttr-11, F26G1.2, C33A12.3, F01G4.4, T01D1.8, C53D6.7, T21B10.3,
W04G5.5, exc-4, C04E6.7, Y22D7AL.11, fbf-1, Y38E10A.14, T24E12.2, rabr-3, F58D5.5, W05E10.5, nhr-50, try-10, srbc-19, his-24, W01D2.3, B0336.13, srz-54, T15B12.2, C01F1.5, T25B9.8, C56C10.6, T28H11.8, str-169, lgc-19, F14F9.5,
nhr-130, B0207.7, nspb-8, nssp-34, lido-13, elo-7, D2024.4, skr-2, nol-10, npax-2, nrd-1, R53.4, Y102A5C.2, F14F8.14, C23G10.5, sri-15, acox-1.4, pgm-3, lmtr-3, C31G12.1, knl-2, F21F3.4, irld-58, srz-103, cpz-2,
hpd-1, dyf-19, unc-71, H21P03.10, D2096.10, dpy-9, Y71A12B.24, F13B12.3, F17C8.9, irld-7, snr-3, eor-2, his-9, pfas-1, M03F8.5, W08F4.7, alh-10, folt-3, F10E9.7, C33D3.4, ptr-11, K04G2.4, oops-1, C01C4.3, F31D5.6,
ZK1240.1, clec-27, K08B5.1, B0464.9, C11E4.8, nhr-261, kle-2, C06A5.3, ugt-8, mob-1, zipt-16, Y40B1B.7, his-41, msh-5, fbxa-166, mix-1, ddb-1, isw-1, mtr-4, oac-27, frm-5.1, rig-5, let-805, F02E11.7, F11E6.6,
upp-1, F09F7.5, frpr-6, F37C4.6, F54D5.5, F56D2.5, gro-1, Y48E1C.4, mrps-24, ubc-3, C36E6.8, clec-158, srt-25, R07A4.3, col-110, ZK686.1, T28F3.9, C54D10.10, R04A9.7, gst-3, ZK945.7, mcp-1, Y87G2A.19, irx-1, jamp-1,
M01G12.7, W10C8.5, scav-3, Y57A10C.1, ran-1, K08E4.7, chin-1, mjl-1, clec-127, F43H9.4, C01B10.44, F53F4.1, lin-7, F01G10.4, fbxa-86, C06H5.11, T04B8.5, ufbp-1, F22B7.3, fbxa-116, C10E2.4, bcmo-2, tpi-1, col-111, gpcp-1,
srx-129, syp-1, F45G2.9, sdz-34, T10B10.9, sgo-1, idpb-5, C05B5.11, sra-12, npr-24, cyp-14A3, tag-353, nhr-138, Y48A6C.4, fbxa-4, nhr-219, F57C12.2, bed-1, T03F7.5, ZK686.6, sre-46, F45D11.1, scrm-1, clec-91, Y52B11A.19,
T08G11.3, cyn-4, C26C6.6, F52D10.4, fer-1, sre-33, K02F6.7, T16A9.5, 21ur-10290, col-39, C09E8.1, pag-3, Y53C12B.1, C35E7.4, R52.4, C55A1.6, zip-9, dvc-1, lact-4, clec-63, M88.4, C34C6.9, suex-2, F44F1.4, K04F10.1,
math-5, dur-1, twk-43, srsx-25, ccd-5, str-211, Y73B3A.18, cogc-5, C12D8.9, panl-3, ipla-3, srr-10, str-136, C32D5.10, CD4.8, sqv-4, srz-37, F19C7.4, nssp-5, F19B6.3, wwp-1, C35E7.7, best-3, Y73B6BL.270, F35G2.5,
srx-73, F09C6.12, F49B2.7, srh-59, C15C8.5, bbs-2, pix-1, math-23, C05D12.3, egc-3, his-25, spig-7, twk-44, irld-6, fbxa-67, scl-23, C46C2.3, gtnt-42, col-64, K08F8.7, T22G5.1, F07C6.2, F44F1.6, mrp-6, cror-2,
slt-1, sepa-1, hex-4, C16A11.2, C08E3.14, K02F6.3, clec-24, nhr-164, K10C2.2, mrps-14, fbxb-102, fbxa-60, fbxa-162, clec-238, ilcr-1, ari-1.1, H27A22.1, gpx-4, cchl-1, B0511.17, ZK863.8, C34H4.5, famp-1, srsx-14, T10D4.14,
sur-5, B0391.14, F49C12.2, T10G3.1, nas-13, C02D5.4, uig-1, T24H10.5, mpc-2, ari-1.4, sri-69, R07B1.11, F17E9.2, C07G1.7, C16A11.3, sptf-3, T10H10.2, perm-4, ttr-52, F52C12.6, nlt-1, D2024.10, F11A6.15, C01G6.4, piit-1,
pho-6, nhr-39, oac-56, C05C12.1, F13A2.10, plag-15, nspf-1, C06H5.14, 21ur-12313, srj-57, F53B6.5, F13B12.7, gmeb-3, pho-13, C25F6.8, Y66A7A.7, F37A4.2, F30F8.9, T19C3.5, npp-4, F37A8.5, ZK484.6, nssp-30, ttr-45, W07E6.5,
C06A5.2, col-152, F46B6.6, K07G6.1, pgp-9, F58A3.4, R10A10.1, prx-2, W02H5.11, nspg-6, DC2.5, tmc-2, lotr-1, ZK470.2, str-159, H40L08.1, VW02B12L.2, T16G12.10, Y80D3A.16, puf-11, Y41E3.19, phlp-2, F47G6.3, fbxa-105, sorf-1,
srh-33, str-226, W04G3.5, frpr-17, lsm-3, T24C2.3, F53G12.9, nhr-2, T08E11.8, coq-3, R10E11.5, R02E4.3, K03B4.9, npr-27, ZK973.8, ztf-30, T26E3.4, ZK1055.3, col-156, lgc-17, ZK673.4, abf-3, Y32B12B.8, srbc-34, mip-1,
tmem-135, glb-32, intk-1, hst-6, dars-2, marc-1, srd-70, nssp-53, C56G2.15, dyrb-1, srw-41, asp-3, C18D11.10, Y69A2AR.12, fbxc-30, zyx-1, C47A4.1, tsp-20, mog-4, C17G1.2, skp-1, srw-53, wbp-2, F46A8.7, rml-1,
T07G12.8, him-1, lec-1, R03G8.4, fbxb-69, atl-1, F27D4.4, B0563.6, W03B1.1, F36H5.14, ztf-1, srd-51, mpz-3, kin-3, F10G8.9, col-138, C14C6.13, col-159, htrl-1, sulp-4, C09G1.2, rpb-4, C28H8.7, F17C11.13, pqbp-1.2,
pigk-1, tmem-120, scbp-2, fbxb-117, clc-2, F54D5.15, gst-4, C26B9.5, srt-52, F57B10.8, C02E7.8, srx-117, Y47H9C.9, C31H1.5, W01C8.1, srh-299, oct-1, nhr-113, str-5, cyc-1, Y47D3A.32, T27A8.3, T11G6.3, fbxb-95, C56G2.9,
F53G12.11, srbc-40, T09B9.5, abt-5, C49F5.3, C16C8.16, phb-1, fbxa-17, tyms-1, dylt-2, fbxa-213, K02E7.11, C27D8.3, ipla-1, T21E8.6, gtnt-3, nas-15, F15D4.4, nhr-107, B0379.6, T05C12.8, ttr-9, nhr-286, Y43F8C.15, C26B2.8,
T22D1.6, pigt-1, T23G4.2, T10H4.4, lsl-1, ZK380.2, E03H4.11, H12D21.6, szy-4, dnj-4, ints-13, dpt-1, F07A11.5, clec-32, gsp-2, lgc-14, B0524.4, him-6, K11D2.4, F11D11.6, W01B6.3, ipla-6, K08F4.5, lmp-2, srab-16,
rei-1, cnc-1, lron-13, ceh-83, clec-225, C32B5.15, haf-6, Y87G2A.25, unc-46, Y87G2A.16, str-217, C49A9.1, Y82E9BL.12, srv-25, Y116A8C.49, dmsr-9, ttr-6, F19G12.3, miz-1, lap-1, rbm-3.1, Y53H1B.4, ZK697.3, srh-183, mtx-1,
clec-58, tba-8, acs-18, srg-40, C27C12.1, sel-1, Y39D8A.1, irld-26, F53H4.3, C02F5.12, mcu-1, des-2, srh-148, rle-1, F55F8.2, smg-9, srv-29, best-26, nhr-156, F40E12.2, npr-37, B0218.7, ins-33, C47D12.4, srw-88,
R10F2.5, atg-13, M01F1.4, C09B8.3, Y44A6D.5, gtnt-1, rpl-27A, lsd-1, cutl-9, C53C11.2, str-141, dyf-18, marc-3, W02C12.2, grl-18, M01E11.1, nas-29, glb-33, chkr-2, T20F7.5, ctdh-1, B0416.2, F55B11.4, unc-52, T04F8.9,
nhr-237, T16G1.4, pst-2, best-4, F18A11.2, mrps-25, ZK783.7, mrpl-1, tni-1, sri-48, str-43, K02G10.15, pals-18, C07E3.3, T07F10.3, lst-5, srd-5, Y102A5C.40, mrps-18A, tag-234, srh-50, zipt-9, B0207.6, mps-3, W09D10.4,
C44B9.2, Y43F8C.7, snpc-4, ZC196.3, F26A3.5, gta-1, nspg-8, spe-55, mics-1, W05H9.4, figo-1, pqn-79, Y38H6C.8, F42A9.6, D1044.1, fbxb-25, C46C11.4, mut-15, cyp-25A5, T07A5.7, srt-50, fbxa-158, C24H12.2, K04C2.5, srx-128,
W04B5.5, dsb-2, ZK154.4, T26F2.1, C13F10.7, ZK1248.17, F32H2.8, R102.8, ptps-1, his-48, mrg-1, F52D10.2, DH11.2, set-20, rdl-1, F14B8.6, C33B4.4, gtf-2H3, vab-2, lea-1, cyp-33D1, str-25, cnnm-4, dpy-17, rpn-8,
T15B7.15, cdk-4, C09F12.2, cyn-1, F13B12.1, glb-30, F42A10.6, col-140, Y47D7A.9, col-73, C04C3.6, Y59A8B.19, C35D6.4, bath-30, dcap-1, alfa-1, Y45F3A.5, srb-7, K11H12.9, F14D2.15, Y75B12B.10, oac-20, rpb-5, C04C3.7, R06F6.8,
fbxb-105, F25E5.5, nep-11, T16G12.1, F36H12.15, lido-6, cyn-12, C03C10.5, tipn-1, B0244.11, H03A11.2, nit-1, snrp-40.2, F13G3.12, R160.10, F33H12.1, spex-3, nmad-1, srr-6, Y111B2A.9, zig-8, C45G9.11, crld-1, col-117, ptl-1,
C40H5.2, pha-2, H39E23.3, col-177, fbxa-155, Y94A7B.11, D2092.4, cdc-14, tif-1A, fbxb-104, Y38E10A.24, ras-2, C23F12.4, gly-6, nssp-21, F35H12.1, H04M03.12, F07C4.11, F13B6.2, mbk-1, zhp-3, srz-48, hmit-1.1, C34H4.2, saps-1,
C01F6.14, trp-2, unc-80, F14D7.9, Y105E8A.27, 21ur-14670, gfi-2, F42F12.14, M116.1, srh-71, srxa-10, Y73B6BL.20, C07G3.8, srlf-28, Y49E10.4, C42C1.3, btb-2, C05C10.3, aipl-1, F13B9.2, tbx-33, ubxn-5, lrx-1, fkb-3, skr-19,
immt-2, nlp-8, srv-27, cht-2, B0511.2, T26E4.4, srx-33, ufd-3, B0205.14, nlp-48, W06H8.2, nhr-131, srw-44, hsp-16.20, T09A5.5, M01B2.8, ugt-64, Y71A12B.11, C14A11.5, C18B12.4, daf-10, ech-8, Y37D8A.16, ppm-1.A, F43C11.7,
srbc-24, jip-1, lbp-4, nsy-7, cfim-2, mecr-2, nhr-5, hpo-19, F01G12.1, C18D11.1, C54C8.12, Y18D10A.22, iars-1, skr-15, etr-1, icap-1, dyf-11, rnh-1.1, lmd-1, K10H10.4, abcf-3, srt-68, nssp-29, F39H11.1, F47C12.6,
mpst-1, Y59E9AR.7, W04A8.3, erp-44.1, Y41D4B.15, E04F6.15, jph-1, srz-75, Y53F4B.17, exos-3, Y53G8AL.4, hda-2, F36D1.13, srh-23, M03A8.3, F20B6.1, gon-2, glam-1, nphp-1, hrpl-1, F18H3.4, mmab-1, F58B4.5, seb-2, Y53C10A.10,
Y41C4A.17, Y54G2A.16, Y110A2AL.9, scm-1, C49F5.6, F10E7.6, trpp-11, Y113G7B.28, C25A1.1, trpa-2, T10B11.5, M04C9.3, popl-7, rpb-7, Y4C6B.4, K09F6.7, qars-1, srw-141, D1022.3, col-178, golg-2, D2021.4, Y53F4B.14, fipr-14, F32H2.6,
K08F9.1, F36D4.7, gex-5, srh-34, M70.5, srp-3, M02D8.7, B0464.6, sup-37, F45D11.14, nmtn-1, npr-35, C14E2.7, R144.19, mir-8199, lin-54, spi-1, F43C11.2, srg-1, slc-17.4, Y71G12B.23, W06G6.21, str-118, T20B12.3, srh-290,
E03H4.8, ddo-1, F29D10.2, F26A1.7, ppgn-1, his-11, K07A1.4, F41G4.5, F54F2.7, D1054.18, Y40H7A.3, nlp-19, rps-25, ram-5, str-250, cpsf-1, C52A11.5, nspd-8, slc-25A26, srd-28, rpl-12, F29C12.6, abu-3, sex-1, smrd-1,
apc-11, cyp-35D1, Y38H6A.3, Y106G6H.13, srw-69, ZK973.11, abhd-5.1, K08D12.3, Y111B2A.1, 21ur-181, F02A9.7, rab-39, K08E4.4, W03F11.4, F57B1.8, timm-17B.1, cah-2, dnj-15, F55G11.2, Y39B6A.42, Y41C4A.11, srw-48, nspe-7, Y38F2AR.13, T24H7.8,
ZC404.15, let-607, F35A5.8, R09H10.3, hum-6, pes-8, fubl-3, F21F3.2, T09F3.2, R12B2.6, lpr-7, tiar-1, spex-1, col-119, Y105C5B.20, rpb-12, str-92, ugtp-1, Y34B4A.7, nkb-3, lact-7, lys-5, twk-6, lin-59, ceh-62,
C14A11.2, lst-6, drd-1, hut-1, T09E8.4, F11A5.9, his-13, dnc-5, try-11, C46C2.7, srg-37, ZK858.2, trap-1, rnp-9, fbxb-45, F31B9.4, tbx-9, pnk-4, Y49E10.21, fbxa-25, prk-2, prp-21, fkh-2, pqn-68, K07A1.20,
ZK669.2, Y47D3A.13, nhr-143, gcst-1, pfk-1.2, rhgf-1, B0250.18, set-15, gst-26, T16G12.6, F07B7.2, srxa-6, M05D6.8, crn-3, T02G6.2, his-68, avr-14, F46H5.2, F21D5.5, dlc-6, ttr-37, srg-45, clec-125, C29G2.3, ego-1,
F41E7.2, fmo-4, msp-63, srx-89, C23H5.11, F02C12.1, cyn-13, nssp-25, dhs-27, T05E12.9, pals-24, thum-3, pink-1, nssp-42, rrf-3, C30G4.7, C08E3.13, W02H5.12, ZK1290.11, B0205.4, src-2, F54F7.8, C17C3.6, sra-27, cids-2
